Gene list: ventral ganglion(WBbt:0005298)
Species: Caenorhabditis elegans
Database: WormEnrichr library Anatomic Associations WormBase 2018
Set type: genes associated with an anatomical structure

Genes (10):
- ZK643.5 (uncharacterized protein)
- pkc-1 (Protein kinase C;Protein kinase C-like 1B)
- qui-1 (Protein qui-1)
- nhx-5 (Sodium/hydrogen exchanger)
- let-70 (Ubiquitin-conjugating enzyme E2 2)
- daf-4 (Cell surface receptor daf-4;Serine/threonine-protein kinase receptor;receptor protein serine/threonine kinase)
- egl-44 (TEA domain-containing protein;Transcription enhancer factor-like protein egl-44)
- tba-1 (Tubulin alpha chain)
- mek-1 (Dual specificity mitogen-activated protein kinase kinase mek-1)
- skn-1 (BZIP domain-containing protein;Protein skinhead-1)
